GO term: ciliary transition fiber
Species: Caenorhabditis elegans
Database: Gene Ontology annotations
Description: A nine-bladed, propeller-like protein complex that links the distal end of the basal body and the cilium to the plasma membrane. Functions in protein sorting and gating (i.e. active and passive transport of proteins in and out of the cilium).
Identifier: GO:0097539
Synonyms: cilial transition fiber; cilial transition fibre; ciliary transition fibre; cilium transition fiber; cilium transition fibre
Parent terms: is a intracellular protein-containing complex; part of cilium
Aspect: cellular component
Evidence codes: IEA electronic annotation

Genes annotated directly (1):
- dyf-19 (Fas-binding factor 1 C-terminal domain-containing protein): part of, IEA
